# double-strand break repair via nonhomologous end joining

Organism: Sus scrofa
Source: Gene Ontology annotations
Aspect: biological process
Evidence codes: IBA biological aspect of ancestor; IDA direct assay; IEA electronic annotation

The repair of a double-strand break in DNA in which the two broken ends are rejoined with little or no sequence complementarity. Information at the DNA ends may be lost due to the modification of broken DNA ends. This term covers instances of separate pathways, called classical (or canonical) and alternative nonhomologous end joining (C-NHEJ and A-NHEJ). These in turn may further branch into sub-pathways, but evidence is still unclear.

Genes annotated directly (5):
- XRCC5 (X-ray repair cross complementing 5): involved in, IEA; IBA
- PAXX (PAXX non-homologous end joining factor): involved in, IEA; IBA
- HMGB1 (high mobility group box 1): involved in, IDA PMID:9600082; IEA
- XRCC6 (X-ray repair cross complementing 6): involved in, IEA; IBA
- HMGB2 (high mobility group box 2): involved in, IDA PMID:9600082; IEA

Genes annotated directly: involved in, IBA (6):
DCLRE1A DCLRE1B DCLRE1C DNTT POLB POLM

Genes annotated directly: involved in, IBA; IEA (5):
- LIG4 (DNA ligase 4)
- MRE11 (MRE11 homolog, double strand break repair nuclease)
- NHEJ1 (non-homologous end joining factor 1)
- PNKP (polynucleotide kinase 3'-phosphatase)
- POLL (DNA polymerase lambda)

Genes annotated directly: involved in, IEA (11):
APLF ASTE1 ERCC1 ERCC4 PRKDC PRPF19 PSMD14 RNF8 SMARCAL1 TP53BP1 XRCC1

Further genes annotated to more specific terms (11):
ERCC6L2, POLQ, HELQ, TOPBP1, PLK1, UVRAG, ERCC8, LIG3, ZBTB7A, HMCES, RHNO1

Identifier: GO:0006303
Synonyms: NHEJ
Parent terms: is a double-strand break repair
Child terms with annotated genes: double-strand break repair via classical nonhomologous end joining (8); double-strand break repair via alternative nonhomologous end joining (7)
